Therapeutic Target Database, successful target

Drugs by highest clinical status
Approved: Tetracaine (inhibitor); Ropivacaine (modulator); Bupivacaine (modulator); Proparacaine (modulator); Tiapride (inhibitor); Rilpivirine (inhibitor)
Phase 2: VX-150 (inhibitor); Conatumumab (binder)
Phase 1: PF-01247324 (blocker); VX-128 (inhibitor); DSP-2230 (inhibitor)
Discontinued in Phase 2: Corus 1030 (modulator); SIPATRIGINE (inhibitor)
Investigative: SCH-725739 (inhibitor); 5-(4-chlorophenyl)-N-(2-methylbenzyl)nicotinamide (inhibitor); CR-4892 (blocker); SCH-725737 (inhibitor); A-803467 (inhibitor); N-(2-chlorobenzyl)-5-(4-chlorophenyl)nicotinamide (inhibitor); N-benzyl-5-(4-chlorophenyl)nicotinamide (inhibitor); 1-[5-(4-Chlorophenyl)-2-furoyl]piperazine (inhibitor); BW-202W92 (inhibitor); PD-32577 (inhibitor); batrachotoxin (activator); veratridine (activator)

Function: Tetrodotoxin-resistant channel that mediates the voltage-dependent sodium ion permeability of excitable membranes. Assuming opened or closed conformations in response to the voltage difference across the membrane, the protein forms a sodium-selective channel through which sodium ions may pass in accordance with their electrochemical gradient. Plays a role in neuropathic pain mechanisms.
Class: Voltage-gated ion channel
Synonyms: hPN3; Voltage-gated sodium channel subunit alpha Nav1.8; Sodium channel protein type X subunit alpha; Sodium channel protein type 10 subunit alpha; Peripheral nerve sodium channel 3; PN3
Gene: SCN10A
Target: Voltage-gated sodium channel alpha Nav1.8 (SCN10A)
